Gene list: PTPN2
Species: Homo sapiens
Database: Harmonizome dataset DEPOD Substrates of Phosphatases
Description: protein tyrosine phosphatase, non-receptor type 2. The protein encoded by this gene is a member of the protein tyrosine phosphatase (PTP) family. Members of the PTP family share a highly conserved catalytic motif, which is essential for the catalytic activity. PTPs are known to be signaling molecules that regulate a variety of cellular processes including cell growth, differentiation, mitotic cycle, and oncogenic transformation. Epidermal growth factor receptor and the adaptor protein Shc were reported to be substrates of this PTP, which suggested the roles in growth factor mediated cell signaling. Multiple alternatively spliced transcript variants encoding different isoforms have been found. Two highly related but distinctly processed pseudogenes that localize to chromosomes 1 and 13, respectively, have been reported. [provided by RefSeq, May 2011] (NCBI Entrez Gene Database, 5771)
Link: http://www.koehn.embl.de/depod/showp.php?gene=PTPN2
Set type: phosphatase
Association: substrate-phosphatase associations from curation of literature and protein informatics databases
Measurement: association by data aggregation

Genes (17):
CAV1, EGFR, FKBP4, INSR, JAK1, JAK3, KDR, MET, PDGFRB, SHC1, SRC, STAT1, STAT3, STAT5A, STAT5B, STAT6, WASL
